Gene set: PMC5834868-12885 2018 Article 4161.nxml--Down-stream Gene
Species: Homo sapiens
Database: Enrichr library Rummagene signatures
Study: PMC5834868
Set type: gene sets mined from supplementary tables of open-access papers
Resource: https://rummagene.com/

Labelled down (24):
- BCAS2 (BCAS2 pre-mRNA processing factor)
- FAAH (fatty acid amide hydrolase)
- IPO9 (importin 9)
- JAG2 (jagged canonical Notch ligand 2)
- KYAT3 (kynurenine aminotransferase 3)
- LAMTOR4 (late endosomal/lysosomal adaptor, MAPK and MTOR activator 4)
- LGALS9 (galectin 9)
- LGALS9B (galectin 9B)
- LGALS9C (galectin 9C)
- LGALSL (galectin like)
- MARCKS (myristoylated alanine rich protein kinase C substrate)
- MRPL24 (mitochondrial ribosomal protein L24)
- NAPRT (nicotinate phosphoribosyltransferase)
- NUDT16L1 (nudix hydrolase 16 like 1)
- NUP214 (nucleoporin 214)
- OAS3 (2'-5'-oligoadenylate synthetase 3)
- POLR2C (RNA polymerase II subunit C)
- PTHLH (parathyroid hormone like hormone)
- RPS6 (ribosomal protein S6)
- SCO2 (synthesis of cytochrome C oxidase 2)
- SKOR1 (SKI family transcriptional corepressor 1)
- SMOX (spermine oxidase)
- UBE3C (ubiquitin protein ligase E3C)
- UCN2 (urocortin 2)
